Osteoporosis MP:0000066
Mus musculus, Enrichr library MGI Mammalian Phenotype Level 4 2024

Set type: genes associated with a phenotype
Resource: http://www.informatics.jax.org/

Genes (47):
- Akr1a1 (aldo-keto reductase family 1, member A1)
- Arhgap1 (Rho GTPase activating protein 1)
- Arl6ip5 (ADP-ribosylation factor-like 6 interacting protein 5)
- Atp6v1h (ATPase, H+ transporting, lysosomal V1 subunit H)
- Bgn (biglycan)
- Bmal1 (basic helix-loop-helix ARNT like 1)
- Ciita (class II transactivator)
- Cnot3 (CCR4-NOT transcription complex, subunit 3)
- Crtap (cartilage associated protein)
- Csf1 (colony stimulating factor 1 (macrophage))
- Cthrc1 (collagen triple helix repeat containing 1)
- Efemp1 (epidermal growth factor-containing fibulin-like extracellular matrix protein 1)
- Eif2ak3 (eukaryotic translation initiation factor 2 alpha kinase 3)
- Enpp1 (ectonucleotide pyrophosphatase/phosphodiesterase 1)
- Ercc2 (excision repair cross-complementing rodent repair deficiency, complementation group 2)
- Fhl2 (four and a half LIM domains 2)
- Gas5 (growth arrest specific 5)
- Gnptab (N-acetylglucosamine-1-phosphate transferase, alpha and beta subunits)
- Hells (helicase, lymphoid specific)
- Hfe (homeostatic iron regulator)
- Iapp (islet amyloid polypeptide)
- Id1 (inhibitor of DNA binding 1, HLH protein)
- Ifngr1 (interferon gamma receptor 1)
- Il6st (interleukin 6 signal transducer)
- Inpp4b (inositol polyphosphate-4-phosphatase, type II)
- Itgb2 (integrin beta 2)
- Itln1 (intelectin 1 (galactofuranose binding))
- Kl (klotho)
- Lmna (lamin A)
- Lrp5 (low density lipoprotein receptor-related protein 5)
- Lrp6 (low density lipoprotein receptor-related protein 6)
- Mchr1 (melanin-concentrating hormone receptor 1)
- Atr (ataxia telangiectasia and Rad3 related)
- Mmp14 (matrix metallopeptidase 14 (membrane-inserted))
- Ncoa1 (nuclear receptor coactivator 1)
- Pls3 (plastin 3 (T-isoform))
- Polg (polymerase (DNA directed), gamma)
- Ppib (peptidylprolyl isomerase B)
- Pthlh (parathyroid hormone-like peptide)
- Rassf2 (Ras association (RalGDS/AF-6) domain family member 2)
- Slc26a2 (solute carrier family 26 (sulfate transporter), member 2)
- Slc39a14 (solute carrier family 39 (zinc transporter), member 14)
- Thrb (thyroid hormone receptor beta)
- Tnfrsf11b (tumor necrosis factor receptor superfamily, member 11b (osteoprotegerin))
- Tob2 (transducer of ERBB2, 2)
- Zap70 (zeta-chain (TCR) associated protein kinase)
- Zdhhc13 (zinc finger, DHHC domain containing 13)
